# ZNF354A (zinc finger protein 354A)

Organism: Homo sapiens
Source: DoRothEA, low-confidence levels D and E
Confidence scale: A (highest, curated) to E (lowest, predicted from motifs or co-expression)

Confidence E, positive mode of regulation (754):
ABCA10, ABCG1, ABHD5, ACSL5, ACTL6A, ACYP1, ADAM29, ADGB, ADGRA3, ADO, AFDN, AGAP2, AGAP6, AGO1, AIDA, AK6, AKAP19, AKR1C3, AKR7A3, AKR7L, ALG1L1P, AMFR, AMTN, ANAPC7, ANK3,
ANKHD1, ANKHD1-EIF4EBP3, ANKRD13B, ANKRD13D, ANKRD28, ANKRD33, ANKRD36, ANKRD49, ANKRD54, AP3S2, APC, APPL2, ARHGEF10L, ARIH2, ARMC8, ARMCX6, ARRDC5, ARSH, ASB3, ASNSD1, ATAD5, ATG12, ATG16L1, ATG4A, ATG4C,
ATP2C1, ATXN7, ATXN7L3, AVIL, BACE1, BCL2L13, BFAR, BHLHE22, BID, BLMH, BMI1, BMPR1B, BNC2, BOD1, BRICD5, BUB3, C10orf88, C3orf62, C5orf24, C8orf76, C8orf88, C9orf40, CAB39, CABS1, CAMTA2,
CANT1, CARD17P, CARNMT1, CASP1, CBFA2T2, CCDC126, CCDC150, CCDC30, CCDC88A, CCL13, CDADC1, CDC25C, CDC26, CDC42BPA, CDH4, CDK13, CDK8, CEP104, CEP162, CEP95, CFAP20DC, CFHR5, CGN, CHCHD4, CHD9,
CHMP4C, CHRM3, CIDEC, CLK4, CLTCL1, CNEP1R1, CNIH4, COG6, COLGALT1, COPS5, COPS7B, CPA3, CPEB4, CREB5, CRLF3, CRLS1, CRYGS, CSE1L, CSF1R, CSGALNACT1, CSNK2A2, CSRNP2, CSTA, CTNNBL1, CTNND2,
CTPS1, CUL2, CUL3, CYP7A1, CYTH3, DAXX, DCAF17, DCAF5, DCC, DCHS2, DCPH1, DCUN1D4, DDX20, DDX52, DDX55, DEDD, DHRS7B, DHX32, DIPK1B, DMBX1, DMRTA2, DMXL1, DNA2, DNAAF2, DNAJC16,
DNAJC9, DNAL1, DNASE2B, DOCK7, DOP1A, DPAGT1, DPH3, DSE, DUT, E2F5, E2F6, EDEM3, EDRF1, EFNB3, EIF2B1, EIF2B4, EIF4ENIF1, EIF4G1, ELAPOR2, ELMO2, EMB, ENTPD6, ENTR1, ENTREP3, EP400P1,
EPB41L3, EPB41L5, EPGN, EPHB2, EPS15, ERCC4, ERG, ERI1, ERICH2, EXD2, EXOC6B, FAM120A, FAM133A, FAM153A, FAM153B, FAM216A, FAM3B, FASTKD1, FASTKD3, FAT4, FBH1, FBXO38, FBXO9, FGFBP3, FIP1L1,
FKBP3, FLII, FNDC7, FNTA, FOCAD, FOXP1, FREM1, FRYL, FUNDC2, GABRR2, GALNT13, GATC, GGPS1, GIT1, GJA1, GKAP1, GNPAT, GOLGA7, GON4L, GON7, GOPC, GPA33, GPC5, GPC6, GPHRB,
GPS2, GTF2E2, GTF2H2, GTF3A, GYPA, GYPB, GYPE, H6PD, HACD1, HAUS6, HERC3, HERC4, HIKESHI, HIRA, HMGCS2, HNRNPUL2, HOMEZ, HP1BP3, HPF1, HSP90AB1, HSPA1A, HSPBAP1, HTR4, HYLS1, IBTK,
IDH3A, IFITM1, IFNA1, IFNA13, IFNA14, IFNA5, IGSF10, IKBIP, IL18, ILKAP, INSC, INTS15, INTS8, IQCB1, IQCF3, IRGQ, ISY1, ITGAE, ITGAM, ITGB3BP, JMJD1C, JMY, JPT2, KANK4, KCNAB1,
KCNE1, KCNMA1, KCNMB2, KCNT2, KCTD3, KCTD6, KDM6A, KIF3A, KLC2, KLHL17, KLHL36, KLRK1, KMT2E, KNSTRN, KRABD2, KRCC1, KRTAP9-3, KRTAP9-7, KRTCAP2, KTI12, LANCL2, LARS1, LCA5L, LEPR, LIG4,
LIMS2, LINC02693, LOX, LPCAT1, LPGAT1, LRRC37A, LRRC37A2, LRRC70, LRRIQ1, LTA4H, LTV1, LYG1, LYPLA1, LYRM2, MAGEB18, MAGI1, MAN2B1, MANSC1, MAP4, MAP4K3, MAP4K4, MAPK8, MAPRE2, MARCHF4, MARK3,
MASP1, MAST2, MB, MBD3L3, MBD3L4, MBD3L5, MECOM, MED10, MEI1, MET, METTL15, METTL4, METTL5, MFF, MGST1, MINPP1, MIS12, MITF, MKKS, MLLT10, MORC2, MRPL50, MRTFA, MS4A8, MSANTD2,
MSL1, MSTN, MTERF3, MTERF4, MTFR1, MTIF3, MTM1, MTMR9, MTNAP1, MTRF1, MUCL3, MUS81, MYH10, MYH15, MYO1F, MYPOP, NAA20, NACA2, NAP1L1, NAP1L3, NAXD, NBAS, NBPF20, NCBP2, NCKAP5L,
NDUFAF4, NDUFAF7, NEDD1, NEK1, NEK9, NF1, NGLY1, NIF3L1, NLN, NME9, NOL11, NOL8, NOL9, NPIPA3, NRDC, NRF1, NRXN1, NSD2, NTAN1, NTRK3, NUDT5, NUP214, NUP42, NUS1, NXF1,
OBI1, OIT3, OLAH, OR10H3, OR10H4, OR11H1, OR11H12, OR11H2, OR2A1, OR3A2, OR3A3, OR4A5, OR5AC2, OR5B12, OR5F1, OR5H1, OR5H15, OR6C3, OR6K3, OR8U1, OSTN, PABPC3, PACC1, PALLD, PAPOLA,
PARP6, PAX7, PCDH11X, PCDHB7, PCGF1, PDCD2, PDCD6IP, PDE3A, PDE4B, PDE4D, PDS5A, PHF11, PKP4, PLCB1, PLCB4, PMS1, PNPLA6, PNPT1, POGK, POGLUT1, POLD3, POLDIP3, POMT2, POU6F2, PPID,
PPIG, PPME1, PPP2R3A, PPP2R3C, PPP2R5B, PRC1, PRDM7, PRIM2, PRKAG2, PRKAR1A, PRKCI, PRKD3, PRKRA, PRODH2, PRR14, PRR27, PRR4, PRRC2C, PRSS38, PSORS1C1, PTP4A1, PTPRR, PUM2, PURB, PWWP2A,
RAB11A, RAB22A, RAB28, RAB29, RAB3IP, RAB6C, RALGDS, RAP1A, RAP1GDS1, RAPGEF2, RAPGEF5, RASGRP1, RBAK, RBM17, RBM22, RBM48, RCAN1, RGPD3, RGPD4, RGPD5, RMC1, RMP64, RNASEH2C, RNASEL, RNF14,
RNF215, RPP21, RPP38, RPRD1A, RPS6KB1, RSAD1, RUBCNL, RUFY1, RWDD3, RWDD4, RYK, S100A7P3, S100A9, SACS, SAG, SAXO6, SCAMP1, SCNM1, SCRN2, SCRN3, SEC61A2, SELPLG, SENP3, SENP8, SERINC3,
SERPINF1, SESN3, SETX, SFMBT1, SFT2D1, SGK3, SGMS1, SH3D19, SH3PXD2A, SHMT1, SIGLEC11, SKIC2, SKIL, SLC22A5, SLC25A19, SLC30A5, SLC35B3, SLC35G2, SLC5A6, SLCO1A2, SLCO6A1, SLPI, SLTM, SMC6, SMG5,
SMIM10L1, SMIM13, SMN1, SNRNP70, SNX14, SNX27, SOCS4, SORBS2, SP140L, SP8, SPAST, SPATA12, SPATA13, SPATA7, SPECC1L, SPG21, SPINDOC, SPRR3, SPRY1, SPTBN1, SRSF4, SRSF5, SRSF6, SRSF7, ST7,
STAC3, STEAP2, STX1A, STX2, STXBP3, STYXL1, SUGT1, SULT1A3, SUMO4, SUPT7L, SUPV3L1, SYCP2, SYNJ2BP, SYNJ2BP-COX16, SZT2, TAB1, TACC2, TAF4, TAF5, TAF8, TAOK3, TAS2R10, TAS2R14, TASOR, TBC1D20,
TBC1D5, TBPL1, TCOF1, TDRD5, TEK, TEPSIN, TEX15, TEX30, THADA, THAP1, THAP12, THPO, TIAL1, TIGD7, TIMELESS, TIMM21, TIPIN, TLK1, TMED5, TMEM126B, TMEM150A, TMEM183A, TMEM81, TMEM88, TMSB4X,
TMX3, TNKS, TOR1A, TOR1B, TOX2, TPRKB, TPTE, TRAF5, TRAP1, TRAPPC2L, TRAPPC3, TREML4, TRGC1, TRIM37, TRMT9B, TRNT1, TSHB, TSPAN17, TTBK2, TTC13, TTC21B, TTI2, TTL, TTYH1, TUBA3D,
TUBD1, TUBGCP4, TUSC1, UBA3, UBE2D1, UBE2F, UBE2G2, UBE2Q1, UBQLN4, UBR3, UBR4, UBXN2B, UCP3, UGGT2, UGT2A1, UGT8, UIMC1, URI1, USP39, USP45, UTP6, UVRAG, VAPB, VAV3, VGLL2,
VPS13D, VPS35, VPS72, WDR5, WDR72, WRAP53, XKR3, XPOT, YY1, ZBTB26, ZBTB35, ZC3H11A, ZC3H14, ZCCHC10, ZCCHC8, ZCCHC9, ZDHHC16, ZFAND6, ZFP1, ZFR, ZFX, ZKSCAN5, ZMPSTE24, ZMYM2, ZNF133,
ZNF143, ZNF146, ZNF177, ZNF181, ZNF195, ZNF202, ZNF213, ZNF22, ZNF230, ZNF232, ZNF234, ZNF284, ZNF286A, ZNF286B, ZNF302, ZNF311, ZNF32, ZNF322, ZNF343, ZNF35, ZNF354B, ZNF37A, ZNF438, ZNF449, ZNF462,
ZNF473, ZNF48, ZNF480, ZNF485, ZNF510, ZNF518B, ZNF547, ZNF558, ZNF567, ZNF578, ZNF611, ZNF613, ZNF615, ZNF623, ZNF638, ZNF652, ZNF681, ZNF746, ZNF780A, ZNF780B, ZNF781, ZNF800, ZNF823, ZNF879, ZNG1E,
ZSCAN21, ZSCAN22, ZSCAN9, ZSWIM7
